Organism: Mus musculus
Source: MSigDB 2026.2.Mm, Mammalian Phenotype Ontology

Members (386):
Abhd11, Abhd17c, Abi2, Acot3, Acsl6, Actg1, Acvr2a, Adam17, Adamts6, Adsl, Aff4, Agps, Akap13, Aldh1a3, Alkbh1, Aloxe3, Alx1, Ambn, Amn, Amt, Anapc15, Ankrd52, Anxa6, Ap1s2, Ap5b1,
Arhgap29, Arhgap35, Asphd1, Asxl1, Atf4, Atmin, Atox1, AW209491, Axin2, B230219D22Rik, B9d1, Bbs1, Bex3, Bicra, Bmi1, Bmp4, Bmp7, Bmper, Brd4, Btbd7, C1qtnf1, C1qtnf12, C1qtnf5, Caap1, Cand1,
Cap2, Capn15, Casp3, Cbs, Cc2d2a, Ccbe1, Ccdc186, Ccdc198, Cct8l1, Cdh10, Cdk4, Cdk5rap2, Cdkn2a, Cds1, Cep135, Cep97, Chd7, Chrna3, Chrnd, Chst2, Chsy1, Chuk, Cisd2, Clcn1, Clcn6,
Cldn12, Cnnm2, Cnpy4, Cntrl, Col4a1, Col4a2, Cox6b1, Cplane2, Crim1, Crkl, Crlf2, Cryaa, Cryab, Cryba1, Crybb2, Cryga, Crygc, Cryge, Ctnnb1, Cuta, Cxcr4, Dhcr7, Dhrs3, Dhx8, Dlg5,
Dlgap1, Dnah11, Dnajc5g, Dnase1l3, Dnm2, Dnmt3b, Dsc1, Dync1li1, Dync2i2, Dynll1, Dzip1l, Ednra, Eef1d, Egfr, Egr1, Ehd1, Ep300, Ercc2, Extl3, Faf2, Fam53a, Fanca, Fancd2, Fanci, Fancl,
Fat1, Ffar3, Fgd1, Fgf10, Fgfr1op2, Fign, Fkbp8, Fkrp, Fmod, Foxc1, Foxe3, Foxn3, Fras1, Frem1, Frem2, Frs2, Fsd2, Ftx, Fuz, Gapvd1, Gas1, Gins4, Gipc3, Gja8, Gje1,
Gli3, Gna15, Gne, Gnpat, Gp2, Gpatch3, Grip1, Grm3, Grtp1, Gsdma3, Hacd1, Hacd3, Hectd1, Hesx1, Hhat, Hip1, Hmox1, Hmx1, Hsf4, Hspg2, Id3, Ids, Il25, Inpp5e, Ints15,
Intu, Jade3, Jag1, Kat14, Kat6b, Katnb1, Kbtbd12, Kif7, Kirrel1, Klk13, Krt14, Lama5, Ldaf1, Lgi4, Lgr4, Lhfpl6, Lim2, Lmx1b, Lrp1, Lrp2, Lrp6, Luc7l, Mab21l1, Mab21l2, Maf,
Map3k1, Mark4, Mcl1, Mcph1, Mcts1, Med13l, Megf8, Meis1, Meis3, Mfrp, Mfsd2a, Mical2, Mink1, Mip, Mitf, Mks1, Mllt10, Mmachc, Mmp14, Morc4, Mrps2, Ms4a4a, Msx2, Mtf1, Mthfd2,
Mvk, Myo10, Naa10, Nat2, Nav3, Ndst1, Nectin1, Nectin3, Nf1, Nkiras1, Nlrp1a, Nmnat2, Nosip, Notch2, Npas2, Nprl2, Oprl1, Otx2, Pah, Parp1, Pax6, Pbx4, Pcbd1, Pccb, Pcgf3,
Pcnt, Pdcd6ip, Pdcd7, Pde11a, Pdgfb, Pdk2, Pex19, Pex3, Pex6, Pfas, Pgap1, Pgap2, Phgdh, Pibf1, Pign, Pigv, Pitx2, Pitx3, Pja1, Pkhd1, Pla2g2f, Plcb1, Pnkp, Pole2, Ppia,
Ppil1, Ppp1r13l, Prcp, Prdm4, Prss56, Psph, Ptp4a1, Ptp4a3, Pus3, Pvrig, Pxdn, Pygo2, Qsox1, Rab11fip2, Rab18, Rac1, Ranbp1, Rax, Rb1cc1, Rbm22, Rela, Rere, Rexo1, Rgl1, Rnf168,
Rpgrip1l, Rpl24, Rps7, Rtl5, Ryk, Scrib, Scx, Sdr9c7, Sfmbt2, Sfn, Sh3pxd2b, Sh3yl1, Shh, Shroom3, Sipa1l3, Sirt1, Ski, Slc12a5, Slc40a1, Slc4a8, Slit2, Slx4, Smg9, Smoc1, Snx3,
Socs7, Sox1, Sox11, Sox14, Sox2, Spag7, Spns2, Sppl3, Spred3, Sptan1, Ssr1, Stag1, Stim1, Stk35, Stra6, Szt2, Tacstd2, Tagap1, Tbc1d20, Tbc1d32, Tbx1, Tbx3, Tcf21, Tctn2, Tdo2,
Tgfa, Tgfbr3, Thbs1, Tkt, Tmc7, Tmem107, Tmem209, Tmem216, Tmem231, Tmem38b, Togaram1, Top2a, Tprg1, Traf3ip1, Trak2, Trappc10, Trp53bp2, Trpm3, Twsg1, Ubl7, Ugt1a6b, Vangl2, Vax2, Vcan, Vps26c,
Vps45, Vsx2, Vwc2l, Wdr62, Xpo4, Xpo5, Zbed3, Zc3h12b, Zfp366, Zic5, Zscan10

Gene list: MP_ABNORMAL_EYE_SIZE
deviation from the average range of eye size for a given organism
Exact source: MP:0002697
